Influenza A virus (A/New York/392/2004(H3N2)) HA1 (gene: HA)
Homo sapiens, Enrichr library Virus-Host PPI P-HIPSTer 2020

Set type: human proteins that interact, or are predicted to interact, with a virus or viral protein
Resource: http://phipster.org/

Genes (54):
YWHAZ, YWHAH, STX2, Q6P2N6, YWHAE, SIRPB2, GRB2, NCAN, GPA33, MXRA8, HAPLN1, TRBC2, CD101, NPM1, ARRB2, NPTN, TIMD4, CD79B, THY1, YWHAG, CD8A, IGSF8, PILRB, HAPLN2, SCN2B,
CD8B, MPZ, YWHAQ, ILDR1, SIRPB1, CD7, FN1, MPZL1, CD200R1L, CD4, VSTM2B, ICOS, TRGV3, APP, JAM3, CD244, IGSF6, MPZL3, YWHAB, VCAM1, SFN, VPREB3, JAML, CD274, IGSF9,
TREM2, CTLA4, IGSF3, SIRPA
